# inward rectifier potassium channel activity

Organism: Drosophila melanogaster
Source: Gene Ontology annotations
Aspect: molecular function
Evidence codes: IBA biological aspect of ancestor; IDA direct assay; IEA electronic annotation; ISS sequence or structural similarity

Enables the transmembrane transfer of a potassium ion by an inwardly-rectifying voltage-gated channel. An inwardly rectifying current-voltage relation is one where at any given driving force the inward flow of K+ ions exceeds the outward flow for the opposite driving force. The inward-rectification is due to a voltage-dependent block of the channel pore by a specific ligand or ligands, and as a result the macroscopic conductance depends on the difference between membrane voltage and the K+ equilibrium potential rather than on membrane voltage itself.

Genes annotated directly (4):
- Irk2 (Inwardly rectifying potassium channel 2): enables, IDA PMID:11964404; IEA
- sei (seizure): enables, IBA
- Irk3 (Inwardly rectifying potassium channel 3): contributes to, IBA | enables, IEA; ISS PMID:11964404
- Irk1 (Inwardly rectifying potassium channel 1): enables, IDA PMID:11964404; IEA

Identifier: GO:0005242
Synonyms: Kir channel activity
Parent terms: is a voltage-gated potassium channel activity; is a ligand-gated monoatomic cation channel activity
